Organism: Homo sapiens
Source: miEAA, NPInter mature

microRNAs (5):
hsa-miR-204-3p, hsa-miR-6866-3p, hsa-miR-188-3p, hsa-miR-300, hsa-miR-211-3p

microRNA set: RP11-224O19.4
